# Caki-1

Organism: Homo sapiens
Source: Enrichr library DepMap CRISPR GeneDependency CellLines 2023
Set type: genes whose CRISPR knockout reduces the fitness of a cancer cell line
Resource: https://depmap.org/

Genes (323):
PRAMEF18, HNF1B, SCG5, EXTL2, C1QTNF9B, LLPH, KMT5B, SLC25A41, RDM1, GPAT2, AHCYL1, PLEKHM1, ATP13A1, SOS1, CSDE1, ARPC5, TNFRSF8, TCERG1, ALG8, ENPP7, PSMG1, CCL4, ADRM1, VCL, RMND5A,
C17orf75, RPL41, SMG8, ANP32E, ABHD11, MRPL14, NCOA6, TTC9C, PRDX2, CCDC43, CSKMT, RELA, CARM1, CATSPERD, TMEM52, SCNM1, ISYNA1, MED7, KPNA2, YTHDF2, UBE2Q1, PFAS, TSSK6, TMEM82, C17orf58,
CCNL2, YPEL4, REEP1, SEPHS2, ELMO2, MIB1, HM13, HSD11B1L, ZBTB39, UBE2Z, ALDOC, SETD5, ATP5MC1, HOXA6, SERINC4, WDR48, SLC25A24, SOWAHC, SLC3A2, RHOT1, SELENOH, IER3IP1, EMC4, NAALADL1, JMJD6,
STARD7, DROSHA, CLK2, PIGW, RASL10B, TMEM278, NME2, MRPS31, MRM1, GAS2L2, FAAP20, LYSMD1, MGAT2, SLC6A8, ARHGAP27, LY6E, RRAGA, KIFBP, CDC42SE1, LRRC37A3, MICOS13, BICDL2, UBE4B, AQP10, ESRRA,
YIPF2, CCNB1IP1, NISCH, KCNK7, FBLIM1, SLC6A17, MIOS, MS4A8, TM7SF2, OVCA2, RTN3, FUS, PSG5, CDC25A, PDCD5, LST1, SUZ12, POM121, SERF2, HNRNPA1, GGNBP2, NFE2L3, WWTR1, CTAGE9, EGFR,
WDR26, VPS4A, TPRKB, ZNF687, CTBP2, TOR1AIP2, HJV, METTL1, H4C1, DNAJA1, CDH2, EPOP, UQCC3, DAXX, KMT2D, SLC25A10, CDK6, ZFC3H1, TCEANC2, SPTSSA, UNC119, RBM10, TIGD5, MEX3A, XYLT2,
ANGPTL6, CFAP119, SEPSECS, ADAMTSL4, CDC42EP2, PROCA1, XXYLT1, ENSA, PTMS, SAFB, TAF1D, OR4N2, SIVA1, MAP3K11, PTCD1, TMSB10, HCFC1R1, DPM3, TMOD4, KCTD2, GPI, RHOA, CYP27B1, NUTM2A, PLEC,
BAZ1B, GMNN, TRAF4, C2CD4D, ICE2, PABIR1, DALRD3, HSD17B12, KLF16, CALML6, COQ2, DIPK1B, LIMD2, ATP5MG, PYURF, RAD23A, PEX1, PARD3, TEFM, PAX8, PARS2, MAP1LC3A, SPMIP6, FOSL1, CSH2,
DPM2, CTXN1, LRRC37B, CRK, SH3BP5L, UBE2O, AVPR1A, BTBD6, RHPN1, TEAD1, POGZ, FAHD2A, UBA5, NCOA4, ZFAND5, THEM5, FAR2, CAPS, GPBAR1, PRRC2A, ZNF692, HNRNPR, NFATC2IP, CDIP1, CKS2,
PGBDF, UNC50, SINHCAF, FERMT2, TUBB4B, ARMC10, KIAA2013, PRUNE1, FBXL19, CCDC88B, VOPP1, ALKBH7, FAM222B, CACNB3, AKIRIN1, ORAI3, RASA4, YAP1, ARRDC1, TADA2A, ZC3H10, RANBP3, DDN, SMTN, CSNK1D,
PIGH, PYGM, PDCL, MARCHF9, GET4, BLTP2, NUDT22, HAPLN2, MEMO1, CDH24, YIPF3, MDM2, TLCD1, GATAD2A, CCDC137, MICOS10, TMEM240, HAX1, H2AC21, GDF1, TBC1D10C, REX1BD, CEP97, PNKP, DENND1C,
PRR7, RBSN, RNF181, RAB7A, VPS37C, RRP36, MEN1, TOR4A, LIX1L, SMIM3, RFXANK, RAD54L, AMY2A, C19orf38, SRRM2, RTL8C, ELL3, SACK1E, EFR3A, TNS3, PRKX, TAF13, MYLK2, ITGAV, KIF27,
PKN2, PEX11B, ARMC6, LAMTOR4, AKTIP, TMEM178A, HIGD2A, PYM1, ANKRD11, RSPH9, RHBDF1, PDS5A, MYO19, H2AC7, H1-1, RSAD1, TLN1, KHSRP, SLC25A20, TOP1MT, SCYL1, LMNA, PARD6B
